Organism: Homo sapiens
Source: LncTarD

Negatively regulated targets (1):
- MIR146A (microRNA 146a): Endometrial cancer, sponge, cell proliferation(-);cell migration(-);cell invasion(-); PMID 30176290

Regulator (lncRNA or gene): NIFK-AS1 (NIFK antisense RNA 1)
